GO term: extrinsic component of mitochondrial inner membrane
Species: Xenopus laevis
Database: Gene Ontology annotations
Description: The component of mitochondrial inner membrane consisting of gene products and protein complexes that are loosely bound to one of its surfaces, but not integrated into the hydrophobic region.
Identifier: GO:0031314
Parent terms: is a extrinsic component of organelle membrane; part of mitochondrial inner membrane
Aspect: cellular component
Evidence codes: IEA electronic annotation

Genes annotated directly: located in, IEA (6):
coq7.L, coq3.L, coq6.S, coq4.L, coq6.L, coq5.L
